aminoglycan biosynthetic process (GO:0006023)
Drosophila melanogaster, FlyEnrichr library GO Biological Process 2018

Set type: genes annotated to a Gene Ontology biological process

Genes (13):
- beta3GalTII (beta-1,3-Galactosyltransferase II)
- botv (brother of tout-velu)
- brn (brainiac)
- CG11357 (uncharacterized protein)
- CG3038 (uncharacterized protein)
- exp (expansion)
- kkv (krotzkopf verkehrt)
- knk (knickkopf)
- reb (rebuf)
- rtv (retroactive)
- sfl (sulfateless)
- sgl (sugarless)
- ttv (tout-velu)
